rasal1
Homo sapiens, Harmonizome dataset GeneRIF Biological Term Annotations

RAS protein activator like 1 (GAP1 like). The protein encoded by this gene is member of the GAP1 family of GTPase-activating proteins. These proteins stimulate the GTPase activity of normal RAS p21 but not its oncogenic counterpart. Acting as a suppressor of RAS function, the protein enhances the weak intrinsic GTPase activity of RAS proteins resulting in the inactive GDP-bound form of RAS, thereby allowing control of cellular proliferation and differentiation. This particular family member contains domains which are characteristic of the GAP1 subfamily of RasGAP proteins but, in contrast to the other GAP1 family members, this protein is strongly and selectively expressed in endocrine tissues. Alternatively spliced transcript variants that encode different isoforms have been described [provided by RefSeq, Jul 2010] (NCBI Entrez Gene Database, 8437)

Set type: biological term
Association: gene-biological term associations from literature-supported statements describing functions of genes
Measurement: association by literature curation

Genes (2):
- KL (klotho)
- RASAL1 (RAS protein activator like 1)
